Organism: Mus musculus
Source: miEAA, GO Annotations indirect mature

microRNAs (1):
mmu-miR-802-5p

microRNA set: mesonephric duct formation (GO:0072181)
